Organism: Mus musculus
Source: miEAA, miRWalk GO mature

microRNAs (40):
mmu-let-7b-5p mmu-let-7d-5p mmu-miR-124-3p mmu-miR-126a-3p mmu-miR-126a-5p mmu-miR-133b-3p mmu-miR-134-5p mmu-miR-135a-5p mmu-miR-136-5p mmu-miR-149-5p mmu-miR-15a-5p mmu-miR-16-5p mmu-miR-17-5p mmu-miR-181a-5p mmu-miR-18a-5p mmu-miR-190a-5p mmu-miR-19b-3p mmu-miR-205-5p mmu-miR-20a-5p mmu-miR-214-3p mmu-miR-216a-5p mmu-miR-217-5p mmu-miR-21a-5p mmu-miR-223-3p mmu-miR-24-3p
mmu-miR-26a-5p mmu-miR-297a-5p mmu-miR-301b-3p mmu-miR-30e-5p mmu-miR-324-3p mmu-miR-340-5p mmu-miR-34b-5p mmu-miR-362-5p mmu-miR-425-5p mmu-miR-451a mmu-miR-486a-5p mmu-miR-541-5p mmu-miR-758-3p mmu-miR-7b-5p mmu-miR-9-5p

microRNA set: GO0007626 locomotory behavior
